TBPL2 (TATA-box binding protein like 2)
Homo sapiens, ChEA3 tissue library, muscle

Content: genes co-expressed with the factor in samples of this tissue

Co-expressed genes (300):
KRT8P5, RP11-126D17.1, RPS15AP9, EEF1A1P15, CNN2P10, RP11-543B16.2, EIF1P4, PGAM1P2, HMGA1P6, GAPDHP29, RPS4XP21, RP11-147K6.2, RP11-272G22.2, PKMP4, COX5BP1, RP11-44N17.1, PKLR, RP11-305L7.5, RP11-166J22.1, RPL7P5, RP11-538P18.1, CTC-448F2.3, TUBB4BP7, PHB1P10, RP11-388B24.4,
TUBB8P6, PKMP2, AC114755.4, CTB-85P21.1, EIF4A1P6, RP11-451J24.1, DDX6P1, RP11-313E4.1, RPS7P6, TUBB8P9, RP11-672L10.5, CDC42P6, AC099535.4, PTP4A1P2, RANP5, CLIC1P1, BLOC1S2P1, CYCSP33, CFL1P4, SUMO1P1, RP11-440K22.1, FCF1P6, RP11-452K20.1, AF131215.1, CDV3P1,
RP11-467N20.7, RP11-438O11.1, CTD-2122P11.1, FAM8A3P, SDC4P, EEF1B2P2, ACTR3P3, CTC-512J14.7, RPL36AP6, CTD-2501O3.2, PRR13P4, UBE2WP1, NUS1P4, POTEJ, CTD-2350C19.5, POTEKP, SHC1P1, RP4-580O19.2, PFN1P10, CYP4F9P, RP11-229A12.2, PFN1P11, RPS15AP25, HPRT1P2, AC006445.6,
RP11-759L5.2, RPSAP31, SAR1AP1, RP11-1029M24.1, RP11-615I2.3, YWHABP1, TUBB1P1, AC108039.1, ACTBP2, AC079305.5, TECRP2, RP1-22N22.1, PAICSP2, RPL7AP38, SLC25A5P5, SEPTIN7P8, RP11-30K9.7, ASS1P6, AC104651.2, GJA6P, RP11-296A18.5, RP11-416L21.2, CTD-2538A21.1, RP11-543E8.2, BTF3L4P3,
RP11-252C24.2, GNAI2P1, EIF4EP5, RP11-215P8.1, PRKAR1AP1, RPS4XP10, AK4P6, CTC-260E6.2, RP11-8J9.5, HSP90AB6P, TUBBP8, ARL6IP1P1, B3GNT2P1, ATP5MC2P1, PFN1P1, CHCHD3P1, DPP3P1, RP11-716A19.3, NECAP1P1, RP11-30M20.1, RP11-369G6.2, RP4-803A2.1, CCNQP1, RP13-75G22.1, RPS8P6,
AHCYP7, RP11-214N15.5, RANP8, CYCSP48, PEBP1P2, RP11-567G24.1, PGK1P2, RP11-553L6.3, RP11-138H8.4, AC111200.7, CAP1P2, RP11-343B5.1, RP11-361A23.3, CHTF8P1, SLC31A1P1, ACTG1P17, RPL17P20, TCEA1P3, PA2G4P2, PMPCAP1, RP11-478H16.1, HNRNPKP3, CTD-2620I22.2, SUCLA2P3, ELSPBP1,
GPR50, UBE2NL, RP11-286H14.4, MIX23P5, RP5-854E16.2, RP11-400K9.2, SERPINH1P1, PA2G4P1, GAPDHP63, RHBDF1P1, VPS35P1, PPP1R2P5, CDC42P5, MSNP1, NPM1P46, ACTN4P1, SEPTIN7P7, BTF3L4P1, BTF3P7, KRT8P4, VTA1P2, RPSAP28, COX20P2, RP11-1084J3.1, RP11-536C10.11,
RPL34P33, VDAC1P11, RAD23BP2, GAPDHP44, RP11-555H23.1, NPM1P52, C1QBPP2, TIMP1, PRPF38AP1, LA16C-60G3.7, EIF1P7, CTA-714B7.4, FAF2P1, SRP72P1, AC017079.3, RP3-426I6.2, DAZAP2P1, DNM1P33, MEMO1P3, RANP6, RP11-561N12.1, VDAC3P1, EEF1A1P7, AC068137.13, NUTF2P7,
AC113404.1, IMPDH1P11, RP11-571E6.1, RIOK3P1, RP11-325O24.2, RPL12P21, UBE2D3P1, AP000619.6, EEF1A1P17, NPM1P43, GAPDHP37, RPSAP11, TUBB4BP2, H3P38, HNRNPA1P63, RHEBL1, RP11-609L3.1, GAL, RP11-28P17.3, PPP1R14BP2, ATP6V1E1P1, DNAJA1P5, TBCAP1, RP11-104D3.2, EEF1A1P10,
FAR1P1, TGIF1P1, ME2P1, VDAC1P3, RPL39P5, CTD-2313D3.1, CA8, PDIA3P1, ACTG1P11, ACTG1P2, RP3-510O8.3, HNRNPH1P3, RRM2P3, TMED10P1, RP11-307I14.2, RP11-446E9.1, SNX6P1, RP11-344H11.5, ST13P18, RPS3AP22, RP11-447H19.1, GLS2, VEZF1P1, ENTR1P2, RP11-524L6.2,
PSMC1P3, NAP1L1P3, FTH1P5, EIF4A1P10, ATP5MC1P7, AHCYP2, RPL4P3, RP11-123M21.2, RP11-367O10.1, PSMC1P11, AC125238.2, RP11-51O6.1, HMGN1P35, COPS5P1, RP11-42O15.2, RP11-334L9.1, EEF1A1P12, RP11-730G20.2, RP11-616L12.4, RP11-471G13.2, RP11-417L14.1, SMIM45, H3-5, AC006539.2, KRT18P43,
FKBP1C, RP4-775C13.1, PSMD8P1, TUBAP2, RP11-813P10.2, RP3-486I3.4, COP1P1, AC092638.2, AC009413.2, WDR82P2, VTI1BP1, RPL12P4, BTBD10P1, RP11-718B12.1, CSNK1A1L, ABCF2P1, FARSBP1, EIF2S2P3, PIN4P1, RP11-457K10.2, TCP10L2, DNAJA1P3, RP1-136J15.5, RPL4P4, NUCLEOLINP2
